GO term: regulation of vitamin D receptor signaling pathway
Species: Homo sapiens
Database: Gene Ontology annotations
Description: Any process that modulates the frequency, rate or extent of vitamin D receptor signaling pathway activity.
Identifier: GO:0070562
Synonyms: regulation of VDR signaling pathway; regulation of vitamin D receptor signalling pathway
Parent terms: is a regulation of response to nutrient levels; is a regulation of intracellular signal transduction
Regulates: regulates vitamin D receptor signaling pathway
Child terms with annotated genes: negative regulation of vitamin D receptor signaling pathway (2); positive regulation of vitamin D receptor signaling pathway (5)
Aspect: biological process
Evidence codes: IDA direct assay

Genes annotated directly (1):
- SNW1 (SNW domain containing 1): involved in, IDA PMID:14985122

Further genes annotated to more specific terms (6):
- RXRA (retinoid X receptor alpha)
- VDR (vitamin D receptor)
- SNAI2 (snail family transcriptional repressor 2)
- MN1 (MN1 proto-oncogene, transcriptional regulator)
- CYP27B1 (cytochrome P450 family 27 subfamily B member 1)
- KANK2 (KN motif and ankyrin repeat domains 2)
